Organism: Homo sapiens
Source: GenCC gene-disease validity submissions

Genes (1):
- NCAPH (non-SMC condensin I complex subunit H): limited (unknown, Labcorp Genetics (formerly Invitae)) PMID:20541044 PMID:27737959; limited (autosomal recessive, G2P) PMID:27737959; limited (autosomal recessive, PanelApp Australia) PMID:27737959

Disease: microcephaly 23, primary, autosomal recessive
Identifier: MONDO:0054806
